Organism: Caenorhabditis elegans
Source: Alliance of Genome Resources disease annotations
Evidence codes: IEA electronic annotation

Associated genes (1):
- dhc-1 (Dynein heavy chain, cytoplasmic): implicated via orthology, IEA based on DYNC1H1 (Hsa)

Disease: complex cortical dysplasia with other brain malformations 13
A complex cortical dysplasia with other brain malformations characterized by global developmental delay with impaired intellectual development that has material basis in heterozygous mutation in the DYNC1H1 gene on chromosome 14q32.31.
Identifier: DOID:0070043
Synonyms: autosomal dominant intellectual developmental disorder 13; autosomal dominant mental retardation 13; autosomal dominant mental retardation 13, with neuronal migration defects; autosomal dominant mental retardation with neuronal migration defects; autosomal dominant non-syndromic intellectual disability 13; CDCBM13
Parent terms: is a autosomal dominant disease; is a complex cortical dysplasia with other brain malformations
